cell-matrix adhesion mediator activity
Bos taurus, Gene Ontology annotations

The binding by a cell-adhesion protein on the cell surface to an extracellular matrix component, to mediate adhesion of the cell to the extracellular matrix.

Identifier: GO:0098634
Synonyms: cell-matrix adhesion molecule; protein binding involved in cell-matrix adhesion
Parent terms: is a cell adhesion mediator activity
Child terms with annotated genes: collagen binding involved in cell-matrix adhesion (4); integrin binding involved in cell-matrix adhesion (4)
Aspect: molecular function
Evidence codes: IEA electronic annotation

Genes annotated directly (1):
- PLAUR (plasminogen activator, urokinase receptor): enables, IEA

Further genes annotated to more specific terms (7):
- SVEP1 (sushi, von Willebrand factor type A, EGF and pentraxin domain containing 1)
- ITGA10 (integrin subunit alpha 10)
- ITGA1 (integrin subunit alpha 1)
- EMILIN1 (elastin microfibril interfacer 1)
- ITGB1 (integrin subunit beta 1)
- ITGA11 (integrin subunit alpha 11)
- MADCAM1 (mucosal vascular addressin cell adhesion molecule 1)
